protein binding (part 22 of 61)
Homo sapiens, Gene Ontology annotations

Binding to a protein.

Identifier: GO:0005515
Synonyms: protein amino acid binding
Parent terms: is a binding
Child terms with annotated genes: SNARE binding (98); opsonin binding (21); complement binding (25); farnesylated protein binding (1); G-protein alpha-subunit binding (31); fibronectin binding (29); p53 binding (71); opsin binding (5); dystroglycan binding (12); signaling receptor binding (1356); calmodulin binding (123); lamin binding (17); profilin binding (12); beta-catenin binding (105); cytoskeletal protein binding (962); transcription factor binding (592); Wnt-protein binding (31); growth factor binding (128); enzyme binding (2112); protein domain specific binding (603); cytokine binding (142); clathrin binding (47); cyclin binding (32); hemoglobin binding (9); GTP-dependent protein binding (24); beta-2-microglobulin binding (11); kininogen binding (2); heat shock protein binding (133); translation initiation factor binding (33); G-protein beta-subunit binding (24); G-protein gamma-subunit binding (2); haptoglobin binding (2); ubiquitin-like protein binding (112); copper-dependent protein binding (2); GTPase activating protein binding (12); apolipoprotein binding (18); very-low-density lipoprotein particle binding (5); inhibin binding (4); nodal binding (6); co-receptor binding (13); histone binding (172); identical protein binding (2226); X11-like protein binding (1); ATP-dependent protein binding (7); SMC family protein binding (1); laminin binding (25); proteoglycan binding (40); angiostatin binding (4); phosphatidylinositol 3-kinase binding (27); insulin binding (5); insulin receptor substrate binding (13); transmembrane transporter binding (148); S100 protein binding (14); alpha-catenin binding (11); gamma-catenin binding (12); dynein light chain binding (9); dynein heavy chain binding (14); dynein intermediate chain binding (37); TRAIL binding (5); SMAD binding (79)
Aspect: molecular function
Further genes annotated only to more specific terms: 1014
Evidence codes: IDA direct assay; IMP mutant phenotype; IPI physical interaction; ISS sequence or structural similarity; TAS traceable author statement

Genes annotated directly, continued:
- KANK4: enables, IPI with HAT1 PMID:32296183; IPI with TRAPPC6A PMID:32296183; IPI with CSK PMID:32296183; IPI with MYLIP PMID:32296183; 2 more
- LIFR: enables, IPI with IL6ST PMID:1542794; IPI with CNTF PMID:16051226; IPI with CNTF PMID:18775332; IPI with SORT1 PMID:20584990; 4 more
- BRD1: enables, IPI with PBRM1 PMID:27142060; IPI with MCC PMID:32296183; IPI with MAGEA11 PMID:32296183; IPI with HMBOX1 PMID:32296183; 8 more
- FYCO1: enables, IPI with RAB7A PMID:20100911; IPI with MAP1LC3B PMID:20100911; IPI with GABARAP PMID:20562859; IPI with KIF5B PMID:20562859; 16 more
- LSM6: enables, IPI with LSM1 PMID:15231747; IPI with LSM8 PMID:15231747; IPI with LSM3 PMID:15231747; IPI with SNRPD2 PMID:15231747; 45 more
- GBE1: enables, IPI with STBD1 PMID:24837458; IPI with UniProtKB:P0DTD1-PRO_0000449633 PMID:36217029
- KRABD5: enables, IPI with VAC14 PMID:32296183
- ISLR2: enables, IPI with UPK1B PMID:32296183; IPI with STRIT1 PMID:32296183; IPI with EMP1 PMID:32296183; IPI with NKG7 PMID:32296183; 4 more
- SHTN1: enables, IPI with BBOX1 PMID:25416956; IPI with FABP3 PMID:25416956; IPI with ESRRG PMID:25416956; IPI with TFCP2 PMID:25416956; 9 more
- POLR1H: enables, IPI with TRIML2 PMID:32296183; IPI with GSN PMID:32814053; IPI with ATXN1 PMID:32814053; IPI with UniProtKB:Q9Y649 PMID:32814053
- WNK2: enables, IPI with OXSR1 PMID:35044719; IPI with OXSR1 PMID:35271311
- CRYAA: enables, IPI with CRYAB PMID:11700327; IPI with CRYGC PMID:11700327; IPI with UniProtKB:P00883 PMID:12235146; IPI with UniProtKB:P11415 PMID:12235146; 125 more
- HGFAC: enables, IPI with SPINT1 PMID:15713485; IPI with VSIG1 PMID:32296183; IPI with GOLM1 PMID:32296183; IPI with CCHCR1 PMID:32296183; 4 more
- SCN4A: enables, IPI with SCN1B PMID:30190309; IPI with MPDZ PMID:36115835; IPI with DLG4 PMID:36115835; IPI with APBA1 PMID:36115835; 18 more
- NLGN4Y: enables, IPI with SNTG2 PMID:17292328
- RESF1: enables, IPI with KRT86 PMID:32296183; IPI with KRT36 PMID:32296183
- TMEM151B: enables, IPI with GRID2IP PMID:36115835; IPI with MPDZ PMID:36115835; IPI with DLG4 PMID:36115835; IPI with APBA1 PMID:36115835; 16 more
- TTYH3: enables, IPI with NEDD4L PMID:18577513; IPI with ITCH PMID:37219487
- CSF3R: enables, IPI with UBC PMID:17363902; IPI with STAT3 PMID:9864141
- KLHL21: enables, IPI with KLC3 PMID:32296183
- ATP5F1B: enables, IPI with PLG PMID:10077593; IPI with ATPAF1 PMID:11410595; IPI with YWHAZ PMID:15161933; IPI with YWHAZ PMID:20618440; 35 more
- DCPH1: enables, IPI with DCPH1 PMID:25732820; IPI with PPP3CA PMID:27880917; IPI with PPP3CA PMID:32296183
- HMGB1: enables, IPI with TP73 PMID:11748232; IPI with MSH2 (occurs in nucleus) PMID:15014079; IPI with HMGB1 PMID:15379539; IPI with TFAP4 PMID:19505873; 26 more
- ALDOA: enables, IPI with PCNA PMID:20849852; IPI with ALDOB PMID:21988832; IPI with ZP4 PMID:23355646; IPI with IFNA4 PMID:25416956; 9 more
- GRAMD2B: enables, IPI with PAEP PMID:25416956; IPI with MORF4L2 PMID:25416956; IPI with NAPRT PMID:25416956; IPI with GIMAP5 PMID:25416956; 12 more
- MED27: enables, IPI with MED22 PMID:12584197; IPI with UniProtKB:Q9CQI9 PMID:12584197; IPI with MED6 PMID:24882805; IPI with MED22 PMID:24882805; 14 more
- CASK: enables, IPI with RPH3A PMID:11377421; IPI with PRKD2 PMID:15231748; IPI with ID1 PMID:15694377; IPI with LIN7A PMID:16688213; 63 more
- PPP1R3B: enables, IPI with PPP1CA PMID:15231748; IPI with PYGB PMID:32296183; IPI with PPP1CC PMID:32296183; IPI with PPP1CA PMID:32296183; 3 more
- SHANK1: enables, IPI with SSTR2 PMID:10551867; IPI with DNM2 PMID:11583995; IPI with MCC PMID:30126976; IPI with YAP1 PMID:30126976; 10 more
- PRMT3: enables, IPI with RPS2 PMID:18573314; IPI with RPS2 PMID:24981860; IPI with RPS2 PMID:25737013; IPI with RPS2 PMID:32296183; 6 more
- ZBTB26: enables, IPI with UniProtKB:G2XKQ0 PMID:25416956; IPI with SUMO1 PMID:25416956; IPI with UBE2I PMID:25416956; IPI with ZBTB6 PMID:25416956; 31 more
- BCAR3: enables, IPI with ERBB2 PMID:16273093; IPI with BCAR1 PMID:18722344; IPI with BCAR1 PMID:19086031; IPI with BCAR1 PMID:22081014; 12 more
- CA3: enables, IPI with HPCAL1 PMID:32296183; IPI with LXN PMID:32296183
- ISCU: enables, IPI with NFS1 PMID:11060020; IPI with SFN PMID:15778465; IPI with NFS1 PMID:16527810; IPI with HSCB PMID:20668094; 30 more
- KRABD3: enables, IPI with FNTB PMID:32296183
- FAH: enables, IPI with TCF4 PMID:25416956; IPI with KRTAP5-9 PMID:25416956; IPI with KRTAP10-8 PMID:25416956; IPI with SERTAD1 PMID:25416956; 4 more
- MIR206 (microRNA 206): enables, IPI with STAT3 PMID:31507089; IPI with DROSHA PMID:31507089; IPI with AGO2 PMID:31507089
- PFDN4: enables, IPI with URI1 PMID:17936702; IPI with VBP1 PMID:25416956; IPI with VBP1 PMID:28514442; IPI with RFPL3 PMID:32296183; 3 more
- RPS5: enables, IPI with UniProtKB:P19712-PRO_0000038050 PMID:24965446; IPI with HTT PMID:32814053; IPI with ATXN1 PMID:32814053; IPI with JPH3 PMID:32814053
- IL16 (interleukin 16): enables, IPI with TRIP6 PMID:21516116; IPI with UniProtKB:A0A087WZT3 PMID:32296183; IPI with GOLGA6L9 PMID:32296183; IPI with CYSRT1 PMID:32296183; 504 more
- CCNYL1: enables, IPI with CDK16 PMID:22184064; IPI with CDK16 PMID:25852190; IPI with CDK16 PMID:26496610; IPI with UniProtKB:Q6FHY5 PMID:32296183; 2 more
- DBH: enables, IPI with ATP7A PMID:26199316; IPI with NOTCH2NLC PMID:32296183; IPI with ALDH1A1 PMID:32814053; IPI with KRT19 PMID:32814053; 16 more
- GDF5: enables, IPI with BMPR1B PMID:16127465; IPI with BMPR1A PMID:16127465; IPI with FBN1 PMID:18339631; IPI with FBN2 PMID:18339631; 9 more
- CREBZF: enables, IPI with HCFC1 PMID:10871379; IPI with CREB3 PMID:15705566; IPI with HCFC1 PMID:15705566; IPI with ATF4 PMID:16343488; 21 more
- TRIM63: enables, IPI with EEF1G PMID:18157088; IPI with CCAR1 PMID:18157088; IPI with MRPL41 PMID:18157088; IPI with TTN PMID:18157088; 6 more
- IFI27 (interferon alpha inducible protein 27): enables, IPI with NR4A1 (occurs in cytoplasm) PMID:22427340; IPI with UniProtKB:P27958 PMID:27194766; IPI with BCL2 PMID:27673746; IPI with APOC4 PMID:32296183
- L3MBTL1: enables, IPI with L3MBTL1 PMID:12588862; IPI with ETV7 PMID:12588862; IPI with UniProtKB:P62805 PMID:16415788; IPI with UniProtKB:P68431 PMID:16415788; 8 more
- AP2S1 (adaptor related protein complex 2 subunit sigma 1): enables, IPI with AAGAB PMID:25416956; IPI with AAGAB PMID:28514442; IPI with AAGAB PMID:29892012; IPI with AAGAB PMID:32296183; 4 more
- SRP14: enables, IPI with SRP9 PMID:11089964; IPI with PHF6 PMID:22720776; IPI with UniProtKB:P19712-PRO_0000038050 PMID:24965446; IPI with SRP9 (occurs in nucleus) PMID:28514442; 9 more
- MAP3K14: enables, IPI with IKBKB PMID:10733566; IPI with UniProtKB:Q60680-2 PMID:10733566; IPI with CASP8 (part of positive regulation of canonical NF-kappaB signal transduction) PMID:12884866; IPI with IKBKB PMID:14743216; 56 more
- ZKSCAN3 (zinc finger with KRAB and SCAN domains 3): enables, IPI with LZTS2 PMID:25416956; IPI with GOLGA6L9 PMID:32296183; IPI with MDM4 PMID:32296183; IPI with SCAND1 PMID:32296183; 12 more
- RAPH1: enables, IPI with UniProtKB:O35964 (occurs in plasma membrane) PMID:24076656; IPI with EGFR PMID:24076656; IPI with SH3GL2 (occurs in plasma membrane) PMID:24076656; IPI with SH3GL3 (occurs in plasma membrane) PMID:24076656; 1 more
- CLEC12B: enables, IPI with SCD PMID:32296183; IPI with OPRM1 PMID:32296183; IPI with PMP22 PMID:32296183; IPI with IL33R PMID:32296183; 7 more
- ASB13: enables, IPI with MARK3 PMID:16169070; IPI with HIF1AN PMID:16189514; IPI with VAC14 PMID:25416956; IPI with ZMIZ2 PMID:25416956; 28 more
- CACNG2 (calcium voltage-gated channel auxiliary subunit gamma 2): enables, IPI with GRIA1 PMID:20805473; IPI with WIPF1 PMID:32296183; IPI with GOPC PMID:33961781; IPI with MPDZ PMID:36115835; 20 more
- NOX1: enables, IPI with ARHGEF7 PMID:16329988; IPI with NOXA1 PMID:16329988; IPI with NOXA1 PMID:16636067; IPI with NOXO1 PMID:16636067; 1 more
- STAMBP: enables, IPI with STAM PMID:10383417; IPI with SMAD6 PMID:11483516; IPI with UBB PMID:14755250; IPI with RNF11 PMID:14755250; 66 more
- ZNF395: enables, IPI with YWHAB PMID:17531190; IPI with YWHAB PMID:33961781
- RRH: enables, IPI with NSG2 PMID:32296183
- OS9: enables, IPI with HIF1A PMID:15721254; IPI with EGLN1 PMID:15721254; IPI with EGLN3 PMID:15721254; IDA PMID:18264092; 21 more
- MYO3A: enables, IPI with MORN4 PMID:25822849
- MAPK4: enables, IPI with HSP90AB1 PMID:22939624; IPI with HSP90AB1 PMID:32707033; IPI with YWHAE PMID:36931259
- DENND2D: enables, IPI with FAM9B PMID:25416956; IPI with HSPA9 PMID:28514442; IPI with HSPA9 PMID:33961781
- RABL2A: enables, IPI with CEP19 PMID:25416956; IPI with CEP19 PMID:32296183
- DBF4B: enables, IPI with LMO2 PMID:25416956; IPI with CYSRT1 PMID:32296183; IPI with TRIM27 PMID:32296183; IPI with GEM PMID:32296183; 7 more
- KCNK5 (potassium two pore domain channel subfamily K member 5): enables, IPI with TMEM218 PMID:32296183; IPI with TNFRSF10C PMID:32296183; IPI with CYB5B PMID:32296183; IPI with STRIT1 PMID:32296183; 24 more
- SOCS1: enables, IPI with ERBB2 PMID:16273093; IPI with ELOC PMID:16643902; IPI with RELA PMID:17183367; IPI with ELOC PMID:17183367; 6 more
- TSEN54: enables, IPI with TSEN2 PMID:25416956; IPI with GOLGA6L9 PMID:32296183; IPI with KPNA5 PMID:32296183; IPI with LMO2 PMID:32296183; 18 more
- DIRAS2: enables, IPI with RAP1GDS1 PMID:32296183; IPI with RIPPLY1 PMID:32296183; IPI with UNC45A PMID:32296183
- ZNF474: enables, IPI with PRKAB2 PMID:32296183; IPI with PPL PMID:32296183; IPI with GYS1 PMID:32296183; IPI with PFKFB1 PMID:32296183; 25 more
- FCGR2A: enables, IPI with UBQLN1 PMID:25416956; IPI with UPK2 PMID:32296183; IPI with CDIPT PMID:32296183; IPI with MIP PMID:32296183; 9 more
- TBCE (tubulin folding cofactor E): enables, IPI with TBCD PMID:27666374
- MLNR: enables, IPI with RAMP1 (occurs in plasma membrane) PMID:39083597; IPI with RAMP2 (occurs in plasma membrane) PMID:39083597; IPI with RAMP3 (occurs in plasma membrane) PMID:39083597
- FXR1: enables, IPI with FMR1 PMID:11157796; IPI with FMR1 PMID:15380484; IPI with CARM1 PMID:15471871; IPI with MCRS1 PMID:16571602; 75 more
- NCOA5: enables, IPI with UniProtKB:Q60674 PMID:11113208
- PPM1K: enables, IPI with DBT PMID:22291014; IPI with BIRC2 PMID:25416956; IPI with HSF2BP PMID:32296183; IPI with MAGEA11 PMID:32296183; 6 more
- HDAC2: enables, IPI with TOP2B PMID:11062478; IPI with PML PMID:11259576; IPI with VHL PMID:11641274; IPI with HDAC1 (occurs in nucleus; occurs in histone deacetylase complex) PMID:11739383; 71 more
- PRKCSH: enables, IPI with GANAB PMID:10929008
- ANO1: enables, IPI with CFTR PMID:22178883
- LCK: enables, IPI with SIT1 PMID:10209036; IPI with ZAP70 PMID:10318843; IPI with PTPRC PMID:10369126; IPI with SH2D2A PMID:10553045; 73 more
- UBE4A: enables, IPI with MAVS PMID:21903422; IPI with UBXN4 PMID:22119785; IPI with IP6K1 PMID:32296183; IPI with IP6K1 PMID:33961781; 1 more
- LAIR1: enables, IPI with PTPN6 PMID:10660620; IPI with PTPN6 PMID:10764762; IPI with COL3A1 PMID:16754721
- TEX19: enables, IPI with UniProtKB:Q9UN81 PMID:28806172; IPI with ZNF648 PMID:32296183; IPI with ZNF490 PMID:32296183; IPI with KIF1B PMID:32814053; 4 more
- PITPNM2: enables, IPI with PTK2B PMID:10022914
- ZNF138: enables, IPI with DHPS PMID:25416956; IPI with KRTAP10-8 PMID:25416956; IPI with KRT40 PMID:25416956; IPI with TRIM41 PMID:25416956; 19 more
- PPP1R15B: enables, IPI with PPP1CA PMID:15231748; IPI with PPP1CA PMID:21382349; IPI with PPP1CA PMID:22321011; IPI with PPP1CC PMID:26307080; 4 more
- GOLGA8O (golgin A8 family member O): enables, IPI with UniProtKB:P29991-PRO_0000308465 PMID:21911577
- COL6A5: enables, IPI with TGFBI (occurs in keratocyte) PMID:19478074
- ALG13: enables, IPI with MAPKBP1 PMID:25416956; IPI with HOXA1 PMID:25416956; IPI with BAG4 PMID:32296183; IPI with ROR2 PMID:32296183; 2 more
- RXFP4: enables, IPI with RLN3 PMID:24802387; IPI with GJA8 PMID:32296183
- ESPNL: enables, IPI with SERTAD2 PMID:32296183; IPI with LDLRAP1 PMID:32296183; IPI with PFDN5 PMID:32296183
- NHLH1 (nescient helix-loop-helix 1): enables, IPI with CENPP PMID:32296183; IPI with CCT7 PMID:32296183
- TRPV3 (transient receptor potential cation channel subfamily V member 3): enables, IPI with SNX11 PMID:26818531; IPI with DLG4 PMID:36115835; IPI with APBA1 PMID:36115835; IPI with DLG1 PMID:36115835; 13 more
- MPST: enables, IPI with ZBED1 PMID:32296183; IPI with AKT1 (occurs in cytoplasm) PMID:36126419
- CASTOR2: enables, IPI with WDR59 PMID:26972053; IPI with CASTOR1 PMID:26972053; IPI with MIOS PMID:26972053; IPI with CASTOR1 PMID:28514442; 1 more
- CCT2 (chaperonin containing TCP1 subunit 2): enables, IPI with PACRG PMID:14532270; IPI with TCP1 (occurs in nucleus) PMID:16085932; IPI with TCP1 (occurs in nucleus) PMID:16097032; IPI with PDCL3 PMID:17429077; 32 more
- CD40: enables, IPI with TRAF2 PMID:10518213; IPI with TRAF6 PMID:12140561; IPI with TRAF2 PMID:20676093; IPI with TRAF6 PMID:20676093; 32 more
- SP140: enables, IPI with PIN1 PMID:24267382; IPI with NFE2L2 PMID:32911434
- OSBPL1A: enables, IPI with RAB7A PMID:16176980; IPI with VAPB PMID:28514442; IPI with VAPB PMID:29858488; IPI with MOSPD2 PMID:29858488; 8 more
- CASKIN1: enables, IPI with CASK PMID:21763699; IPI with CASK PMID:22153505
- DEAF1: enables, IPI with GSK3A PMID:20368287; IPI with GSK3B PMID:20368287; IPI with CDKN2A PMID:21988832; IPI with XRCC6 PMID:22442688; 7 more
- ADH1B: enables, IPI with ADH1C PMID:28514442; IPI with ADH1C PMID:33961781
- CCDC7: enables, IPI with NXF1 PMID:32296183; IPI with HTT PMID:32814053
- ACTC1: enables, IPI with CFL1 (occurs in nucleus) PMID:30021884; IPI with CFL1 (occurs in nucleus) PMID:33961781
- KIF20B: enables, IPI with PRC1 PMID:17409436
- REELD1: enables, IPI with GRID2IP PMID:36115835; IPI with APBA1 PMID:36115835; IPI with TJP1 PMID:36115835; IPI with FRMPD2 PMID:36115835; 9 more
- POMP: enables, IPI with PSMB1 PMID:14733938; IPI with PSMB9 PMID:14733938; IPI with PSMB6 PMID:14733938; IPI with PSMB5 PMID:14733938; 45 more
- CDIN1: enables, IPI with TRIP13 PMID:32296183
- OPA1: enables, IPI with BNIP3 PMID:20436456; IPI with BNIP3 (occurs in mitochondrion) PMID:20436456; IPI with IMMT PMID:21081504; IPI with PRELID1 PMID:21364629; 4 more
- OCA2: enables, IPI with AP1G1 PMID:19116314; IPI with AP2A1 PMID:19116314; IPI with AP3M1 PMID:19116314
- CRH: enables, IPI with CRHBP PMID:18234674; IPI with CRHR1 PMID:18801728; IPI with CRHR1 PMID:20966082; IPI with CRHR2 PMID:20966082; 12 more
- FCRL4: enables, IPI with TFF1 PMID:21982860; IPI with TFF2 PMID:21982860; IPI with BMP10 PMID:32296183; IPI with ZNF76 PMID:32296183; 4 more
- SUSD2: enables, IPI with LGALS1 PMID:23131994; IPI with GPR15LG PMID:25351403; IPI with KRTAP10-8 PMID:32296183; IPI with TNS2 PMID:32296183
- CEACAM1: enables, IPI with PXN PMID:11035932; IPI with CEACAM8 PMID:11994468; IPI with ANXA2 PMID:14522961; IPI with CD209 PMID:16246332; 15 more
- LSAMP: enables, IPI with NEGR1 PMID:21982860; IPI with NTM PMID:21982860; IPI with ELK3 PMID:32814053; IPI with ITGB3BP PMID:32814053; 13 more
- ZDHHC19: enables, IPI with HTT PMID:32814053
- PRCC: enables, IPI with MAD2L2 PMID:11717438; IPI with HOMER3 PMID:26871637
- S100A5: enables, IPI with MDM4 PMID:31837246; IPI with TP53 PMID:31837246; IPI with SLC8A1 PMID:31837246; IPI with MYH9 PMID:31837246; 3 more
- RPL34: enables, IPI with LRRK2 PMID:24725412; IPI with NPM1 (occurs in nucleus) PMID:30021884; IPI with LRRK2 PMID:31046837; IPI with NPM1 (occurs in nucleus) PMID:35271311
- KIAA1191: enables, IPI with POT1 PMID:21044950
- ATP6V0A2 (ATPase H+ transporting V0 subunit a2): enables, IPI with CYTH2 PMID:16415858
- POLD2: enables, IPI with POLD1 (occurs in delta DNA polymerase complex) PMID:12403614; IPI with POLDIP2 PMID:12522211; IPI with WRNIP1 PMID:15670210; IPI with PCNA PMID:16000169; 17 more
- KCNK7: enables, IPI with CFHR5 PMID:32296183
- YY1: enables, IPI with UniProtKB:Q8CCI5 PMID:10369680; IPI with YY1AP1 (occurs in nucleus; occurs in nucleoplasm) PMID:14744866; IPI with YY1AP1 PMID:14744866; IPI with ACTL6A PMID:18026119; 70 more
- SPC24 (SPC24 component of NDC80 kinetochore complex): enables, IPI with SPC25 (occurs in kinetochore) PMID:14738735; IPI with SPC25 (occurs in kinetochore) PMID:15961401; IPI with SPC25 (occurs in kinetochore) PMID:26496610; IPI with SPC25 (occurs in kinetochore) PMID:28514442; 5 more
- SAMD9: enables, IPI with EEA1 PMID:24029230
- CD37: enables, IPI with CD81 PMID:21930792; IPI with SCIMP PMID:21930792; IPI with LYN PMID:22624718; IPI with PTPN6 PMID:22624718; 6 more
- CNTNAP2: enables, IPI with CANX PMID:22872700; IPI with MEOX2 PMID:25416956; IPI with CNTN1 (occurs in cell surface) PMID:26721881; IPI with POLR2G PMID:32296183; 22 more
- APRT: enables, IPI with TTC19 PMID:32296183; IPI with SPRED1 PMID:32814053
- FAM149B1: enables, IPI with TBC1D32 PMID:30905400
- CNOT6: enables, IPI with CNOT8 (occurs in cytoplasm) PMID:11747467; IPI with CNOT7 PMID:11747467; IPI with ZFP36 PMID:15687258; IPI with ZFP36L1 PMID:15687258; 14 more
- MZF1: enables, IPI with SCAND1 PMID:10777584
- ADSS1: enables, IPI with ADSS2 PMID:28514442; IPI with ADSS2 PMID:33961781; IPI with ADSS2 PMID:40205054
- FOXM1: enables, IPI with UniProtKB:P03129 PMID:10523841; IPI with CCNE1 PMID:16504183; IPI with FOXO3 PMID:16809346; IPI with CTNNB1 (occurs in nucleus; occurs in cytoplasm) PMID:22014570; 9 more
- PNP: enables, IPI with DYNC1I1 PMID:32814053; IPI with APP PMID:32814053; IPI with FYN PMID:32814053; IPI with GFAP PMID:32814053; 7 more
- APPBP2: enables, IPI with NFYA PMID:16189514; IPI with MLLT3 PMID:16189514; IPI with TBL3 PMID:16189514; IPI with RRS1 PMID:16189514; 132 more
- FGF13 (fibroblast growth factor 13): enables, IPI with UniProtKB:O88420 PMID:15282281; IPI with SCN5A PMID:26392562; IPI with PLEKHF2 PMID:32296183
- HNRNPA3 (heterogeneous nuclear ribonucleoprotein A3): enables, IPI with PHF6 PMID:22720776; IPI with HNRNPA1 (occurs in nucleus) PMID:26496610; IPI with HNRNPA1 (occurs in nucleus) PMID:30021884; IPI with HNRNPA2B1 (occurs in nucleus) PMID:30021884; 1 more
- SEPTIN8: enables, IPI with SEPTIN5 (occurs in cytoplasm) PMID:15214843; IPI with SEPTIN5 (occurs in cytoplasm) PMID:16767699; IPI with UniProtKB:Q4V8G5 PMID:17685441; IPI with SEPTIN7 (occurs in nucleus) PMID:30021884; 6 more
- FAM218A: enables, IPI with PSMA3 PMID:25416956; IPI with CIDEB PMID:32296183
- LAMTOR5: enables, IPI with BIRC5 PMID:12773388; IPI with ZBTB16 PMID:16169070; IPI with STAT4 PMID:22740693; IPI with TCAP PMID:23414517; 29 more
- YWHAH: enables, IPI with CDC25B PMID:10713667; IPI with RAF1 PMID:11697890; IPI with CBL PMID:11697890; IPI with AKT1S1 PMID:12524439; 154 more
- FCRL3: enables, IPI with PTPN6, PTPN11 PMID:12051764; IPI with ZAP70, SYK PMID:12051764; IPI with STATH PMID:32296183; IPI with MS4A1 PMID:32296183; 5 more
- KRT222: enables, IPI with HSPA6 PMID:32296183; IPI with KLF11 PMID:32814053; IPI with PEX1 PMID:32814053; IPI with KIF1B PMID:32814053; 8 more
- ERICH4: enables, IPI with SUOX PMID:32296183; IPI with PPP2R5A PMID:32296183
- SH3GL3: enables, IPI with HTT PMID:15383276; IPI with SGIP1 PMID:15919751; IPI with HTT PMID:16115810; IPI with ATXN2 PMID:16115810; 12 more
- UBE2N: enables, IPI with UBE2V2 PMID:11473255; IPI with BCL10 PMID:14695475; IPI with RNF11 PMID:15231748; IPI with UBE2V1 PMID:16129784; 51 more
- GFOD1: enables, IPI with MAGEA6 PMID:25416956; IPI with KRTAP10-8 PMID:25416956; IPI with KRT31 PMID:25416956; IPI with KRT40 PMID:25416956; 23 more
- FAHD1: enables, IPI with BNIP2 PMID:32296183; IPI with WFS1 PMID:32814053; IPI with HSPB1 PMID:32814053; IPI with NEFL PMID:32814053; 2 more
- CAPRIN2: enables, IPI with LRP5 PMID:18762581; IPI with PEX5 PMID:25416956; IPI with UniProtKB:Q6FHY5 PMID:32296183
- ZIM2: enables, IPI with POLR1C PMID:32296183; IPI with PHF1 PMID:32296183; IPI with USP2 PMID:32296183; IPI with BAG4 PMID:32296183; 28 more
- IRAG1: enables, IPI with PRKG1 PMID:16990611; IPI with WFS1 PMID:32814053; IPI with CTSD PMID:32814053; IPI with GRN PMID:32814053; 1 more
- IL33: enables, IPI with IL33R PMID:16286016; IPI with UniProtKB:P0C0S8 PMID:18688256; IPI with UniProtKB:A0A3P7XL18 PMID:29045903
- SLC5A6: enables, IPI with PDZD11 PMID:21183659
- SRR: enables, IPI with RNF41 PMID:32296183; IPI with RNF41 PMID:33961781
- OST4: enables, IPI with MSGN1 PMID:32296183; IPI with UBQLN1 PMID:32296183
- BRCA2: enables, IPI with SEM1 PMID:10373512; IPI with RAD51 PMID:10551859; IPI with RAD51 PMID:11597317; IPI with BRCA1 PMID:12242698; 52 more
- ATP9A: enables, IPI with DOP1B PMID:30213940; IPI with RAB5A PMID:36604604; IPI with RAB11A PMID:36604604
- B9D2: enables, IPI with IFT70B PMID:21602787; IPI with INVS PMID:21602787; IPI with MKS1 PMID:26638075; IPI with B9D1 PMID:26638075; 15 more
- AMOT: enables, IPI with PLG PMID:11257124; IPI with UniProtKB:Q6RHR9-2 PMID:16043488; IPI with NF2 (occurs in bicellular tight junction) PMID:19615732; IPI with YAP1 PMID:21187284; 32 more
- TERF2: enables, IPI with XRCC6 PMID:10984620; IPI with BLM PMID:12181313; IPI with BLM (occurs in nucleus) PMID:12181313; IPI with WRN PMID:12181313; 82 more
- ARG2: enables, IPI with FOXD4L6 PMID:32814053
- USP18: enables, IPI with ISG15 PMID:16189514; IPI with IFNAR2 PMID:16710296; IPI with ISG15 PMID:25307056; IPI with ISG15 PMID:25416956; 7 more
- IL6: enables, IPI with IL6R PMID:11238858; IPI with IL6R PMID:12829785; IPI with IL6ST PMID:12829785; IPI with IL6R PMID:18775332; 10 more
- CD36: enables, IPI with TLR2, CD14, TLR6 PMID:16880211; IPI with UniProtKB:Q25733 PMID:18773118; IPI with LYN PMID:20037584; IPI with THBS1 PMID:23640500; 2 more
- TDRKH: enables, IPI with FAM25A PMID:32296183; IPI with ZBTB34 PMID:32296183; IPI with ZFP90 PMID:32296183; IPI with SNRNP25 PMID:32296183; 2 more
- ASXL1: enables, IPI with ESR1 PMID:16606617; IPI with UniProtKB:P28700 PMID:16606617; IPI with UniProtKB:P68306 PMID:16606617; IPI with AKT1 PMID:18624398; 9 more
- MAFB: enables, IPI with BACH1 PMID:20102225; IPI with MAF PMID:20102225; IPI with FOS PMID:20102225; IPI with UniProtKB:P0C746 PMID:20102225; 6 more
- CLIP3: enables, IPI with UniProtKB:Q80TN5 PMID:26198635; IPI with UniProtKB:Q9CWU2 PMID:26198635; IPI with TLE5 PMID:32296183; IPI with GOLGA2 PMID:32296183; 6 more
- DRAM1: enables, IPI with C1orf21 PMID:25416956; IPI with GPR42 PMID:32296183; IPI with EVI2B PMID:32296183; IPI with CLRN1 PMID:32296183; 4 more
- DNAJA2: enables, IPI with AICDA PMID:22085931; IPI with DNAJA4 PMID:25036637; IPI with NUDC PMID:25036637; IPI with DYNLT1 PMID:32296183; 6 more
- TP53BP2 (tumor protein p53 binding protein 2): enables, IPI with RELA (occurs in cytoplasm) PMID:10498867; IPI with APC2 PMID:10646860; IPI with UniProtKB:P46936 PMID:11278422; IPI with YAP1 PMID:11278422; 74 more
- TRIM49: enables, IPI with GABARAP PMID:25127057; IPI with SQSTM1 PMID:25127057; IPI with BECN1 PMID:25127057; IPI with MAP1LC3A PMID:25127057; 8 more
- TMED7: enables, IPI with PA2G4 PMID:28514442; IPI with PA2G4 PMID:33961781
- PRLHR: enables, IPI with GRIP2 PMID:11641419; IPI with PICK1 PMID:11641419; IPI with GRIP1 PMID:11641419; IPI with GRID2IP PMID:36115835; 17 more
- CCRL2: enables, IPI with ARLN PMID:32296183; IPI with GRID2IP PMID:36115835; IPI with MPDZ PMID:36115835; IPI with DLG4 PMID:36115835; 17 more
- SMAD1: enables, IPI with SMAD4 PMID:11779505; IPI with PSMB4 PMID:15231748; IPI with SMAD4 PMID:15231748; IPI with SMURF2 PMID:15231748; 37 more
- RANBP1 (RAN binding protein 1): enables, IPI with RANBP1 PMID:16428860; IPI with RCC1 PMID:7616957
- GUCY1A2: enables, IPI with LIN7A PMID:24366813; IPI with SCRIB PMID:24550280; IPI with DLG4 PMID:30126976; IPI with DLG1 PMID:30126976; 28 more
- INIP (INTS3 and NABP interacting protein): enables, IPI with INTS3 PMID:19683501; IPI with RBPMS PMID:25416956; IPI with RBPMS PMID:29892012; IPI with KRT34 PMID:32296183; 4 more
- MKLN1 (muskelin 1): enables, IPI with HPF1 PMID:28514442; IPI with ZBTB2 PMID:32296183; IPI with CYREN PMID:32296183; IPI with HPF1 PMID:33961781
- FAM170B: enables, IPI with GOPC PMID:26179146
- GSDME (gasdermin E): enables, IPI with TIFA PMID:32296183
- EMG1: enables, IPI with HSD3B7 PMID:32296183; IPI with ZNF768 PMID:32296183
- SORCS1: enables, IPI with KLHDC3 PMID:12482870; IPI with SORT1 PMID:24128306
- TRIM59: enables, IPI with NRM PMID:25416956; IPI with ZDHHC22 PMID:25416956; IPI with VTI1B PMID:25416956; IPI with ZDHHC22 PMID:29892012; 21 more
- LIN37: enables, IPI with TEX11 PMID:16189514; IPI with MAGEA6 PMID:25416956; IPI with CDR2 PMID:25416956; IPI with KRT31 PMID:25416956; 14 more
- C6orf141: enables, IPI with PPL PMID:32296183; IPI with SOD1 PMID:32814053; IPI with GFAP PMID:32814053; IPI with NOS3 PMID:32814053; 4 more
- CYLC1: enables, IPI with CCIN PMID:38573307; IPI with FAM209A PMID:38573307; IPI with SPACA1 PMID:38573307; IPI with ACTL7A PMID:38573307
- HMOX1: enables, IPI with POT1 PMID:21044950; IPI with EEF1D PMID:21597468; IPI with SLC16A7 PMID:32296183; IPI with COQ9 PMID:32296183; 28 more
- NAA60: enables, IPI with UniProtKB:Q6FHY5 PMID:32296183; IPI with PRPF40A PMID:32814053; IPI with LAMP2 PMID:32814053; IPI with CASP6 PMID:32814053; 1 more
- GSAP: enables, IPI with APP PMID:20811458
- SPCS1: enables, IPI with UniProtKB:Q99IB8-PRO_0000045596 PMID:24009510; IPI with UniProtKB:Q99IB8-PRO_0000045598 (occurs in host cell cytoplasm) PMID:24009510; IPI with UniProtKB:P27395-PRO_0000037842 PMID:29593046; IPI with UniProtKB:Q32ZE1-PRO_0000435837 PMID:29593046; 3 more
- DUOXA2: enables, IPI with DUOX2 PMID:25761904; IPI with DUOX2 PMID:39126279
- L3MBTL3: enables, IPI with E2F3 PMID:17517653; IPI with E2F1 PMID:17517653; IPI with PHC2 PMID:21516116; IPI with E2F3 PMID:22157815; 80 more
- KCNC1: enables, IPI with UniProtKB:A5PKU2 PMID:32296183; IPI with TMBIM6 PMID:32296183; IPI with LPAR3 PMID:32296183
- AMH: enables, IPI with AMHR2 PMID:20861221; IPI with AMHR2 PMID:34155118
- NCCRP1: enables, IPI with DDI1 PMID:32296183
- HIVEP3: enables, IPI with SFN PMID:34341191; IPI with YWHAG PMID:34341191
- GCC1: enables, IPI with TRIM29 PMID:16189514; IPI with MCRS1 PMID:19060904; IPI with CEP57 PMID:21516116; IPI with OIP5 PMID:25416956; 52 more
- GPR84: enables, IPI with CERS6 PMID:28514442; IPI with CERS6 PMID:33961781; IPI with RAMP3 (occurs in plasma membrane) PMID:39083597
- PRDM4: enables, IPI with MSRB3 PMID:25416956; IPI with CTNNBL1 PMID:25416956; IPI with NCS1 PMID:32296183
- PLCB4: enables, IPI with REL PMID:25416956; IPI with UniProtKB:Q6FHY5 PMID:32296183; IPI with GRID2IP PMID:36115835; IPI with DLG4 PMID:36115835; 16 more
- SCT: enables, IPI with MEIS2 PMID:32296183; IPI with HGS PMID:32296183; IPI with HOXA1 PMID:32296183; IPI with USHBP1 PMID:32296183
- DNASE2: enables, IPI with CANX PMID:28514442; IPI with CANX PMID:33961781; IPI with CANX PMID:40205054
- CFAP20: enables, IPI with LRRK2 PMID:24947832; IPI with CLASRP PMID:27173435; IPI with ARL2BP PMID:27173435; IPI with SFSWAP PMID:28514442; 6 more
- DHX9: enables, IPI with NXF1 PMID:10924507; IPI with AKAP8L PMID:11402034; IPI with HNRNPC PMID:11687588; IPI with ACTB PMID:11687588; 35 more
- SSR1 (signal sequence receptor subunit 1): enables, IPI with SERPINA1 PMID:17380188; IPI with CANX PMID:17380188; IPI with SEC61B PMID:17380188; IPI with CANX PMID:22314232; 3 more
- SEPTIN3: enables, IPI with SDCBP PMID:25416956; IPI with RNF8 PMID:25416956; IPI with CKS1B PMID:25416956; IPI with SEPTIN6 PMID:25416956; 20 more
- HOXC10: enables, IPI with USP21 PMID:32296183
- PPIF (peptidylprolyl isomerase F): enables, IPI with TP53 (occurs in mitochondrion) PMID:22726440; IPI with BANP PMID:25416956; IPI with CMTM5 PMID:25416956; IPI with ABI2 PMID:25416956; 15 more
- PYY: enables, IPI with NPY1R PMID:23597562; IPI with NPY2R PMID:23597562
- SLC22A23: enables, IPI with KRTAP5-9 PMID:25416956; IPI with KRTAP10-8 PMID:25416956; IPI with NOTCH2NLA PMID:25416956; IPI with NOTCH2NLA PMID:31515488; 12 more
- COL18A1: enables, IPI with NUCLEOLIN PMID:17615292; IPI with APP PMID:19542224; IPI with TGM2 PMID:19542224; IPI with NUCLEOLIN PMID:19877579; 1 more
- SYK: enables, IPI with ITGB3 PMID:11940607; IPI with FCRL3 PMID:12051764; IPI with LCK PMID:15536084; IPI with EGFR PMID:16273093; 53 more
- DNAJC30: enables, IPI with MT-ATP6 PMID:30318146; IPI with ATP5MC2 PMID:30318146; IPI with PEX12 PMID:32296183; IPI with AQP6 PMID:32296183; 21 more
- CFAP410: enables, IPI with ATOX1 PMID:25416956; IPI with NEK1 PMID:26167768; IPI with NEK1 PMID:26290490; IPI with GMCL1 PMID:32296183; 1 more
- CBLC: enables, IPI with SHC1 PMID:21900206; IPI with SHC1 PMID:31820037; IPI with YES1 PMID:32296183; IPI with ATXN1 PMID:32814053; 2 more
- NUP205: enables, IPI with UniProtKB:P04618 PMID:25210169; IPI with NUP93 PMID:26878725; IPI with NUP98 PMID:9348540
- CDK14: enables, IPI with YWHAQ PMID:16775625; IPI with YWHAB PMID:16775625; IPI with YWHAE PMID:16775625; IPI with YWHAH PMID:16775625; 14 more
- C10orf62: enables, IPI with FXR2 PMID:16189514; IPI with MDFI PMID:16189514; IPI with MDFI PMID:19060904; IPI with MDFI PMID:19447967; 9 more
- MCC: enables, IPI with NFKBIB PMID:14743216; IPI with CTNNB1 PMID:18591935; IPI with NHERF1 PMID:19555689; IPI with EZR PMID:19555689; 106 more
- CCNY: enables, IPI with CDK14 PMID:19524571; IPI with LRP6 PMID:20059949; IPI with CDK14 PMID:20059949; IPI with CDK16 PMID:22184064; 5 more
- OSTC: enables, IPI with EDA PMID:25416956; IPI with UniProtKB:A5PKU2 PMID:32296183
- CYP1A2: enables, IPI with PGRMC1 PMID:26988023; IPI with ABHD16A PMID:32296183
- NDUFS1: enables, IPI with NDUFS7 PMID:15186778; IPI with UniProtKB:P23804 PMID:30879903; IPI with MDM2 PMID:30879903; IPI with OSMR (occurs in mitochondrion) PMID:32807793; 19 more
- KCTD7: enables, IPI with CUL3 PMID:22748208; IPI with TRIM3 PMID:32296183; IPI with BAG4 PMID:32296183; IPI with KRT75 PMID:32296183; 35 more
- PIN1: enables, IPI with KIF20B PMID:11470801; IPI with TRAF2 PMID:16189514; IPI with NONO PMID:16189514; IPI with RAI1 PMID:16189514; 198 more
- TOMM20L: enables, IPI with FAM25A PMID:32296183; IPI with GATC PMID:32296183; IPI with RNF8 PMID:32296183; IPI with UBQLN2 PMID:32296183
- CCAR2: enables, IPI with MYC PMID:17314511; IPI with SIRT1 PMID:18235501; IPI with SIRT1 PMID:18235502; IPI with ZNF335 (occurs in nucleus) PMID:19131338; 15 more
- CCDC34: enables, IPI with TMEM86B PMID:32296183; IPI with COQ8A PMID:32296183; IPI with YWHAG PMID:32814053; IPI with SETDB1 PMID:32814053; 2 more
- SHKBP1 (SH3KBP1 binding protein 1): enables, IPI with CUL3 PMID:21145461; IPI with CUL3 PMID:21988832; IPI with PTPN3 PMID:27880917; IPI with PTPN3 PMID:28330616; 36 more
- CLN3: enables, IPI with CLN5 PMID:12134079; IPI with CLN5 PMID:14699076; IPI with HOOK1 PMID:15471887; IPI with AP3D1 PMID:15598649; 14 more
- XPO7: enables, IPI with USO1 PMID:25416956; IPI with CUTC PMID:29748336; IPI with RAN PMID:32296183; IPI with CUTC PMID:35271311
